Organism: Homo sapiens
Source: Enrichr library BioPlex 2017
Set type: proteins that physically interact with the named protein or belong to its complex
Resource: http://bioplex.hms.harvard.edu/

Genes (39):
AQR, BCAS2, BUD31, CCDC12, CHTF8, CRNKL1, CWF19L2, DHX8, DVL3, ELAVL2, GPATCH1, ISY1, KIAA1143, NKAPD1, PHF13, PLRG1, PNN, PRPF19, RALYL, RBM22, SLC10A2, SLC19A2, SLC25A21, SNIP1, SNRNP40,
SNRPA1, SNRPE, SNRPF, SNRPG, SNW1, SYF2, TRMT61B, TSSC4, USB1, WDR83, XAB2, YJU2, ZC3H18, ZNF830

Gene list: PPIE
